GO term: TFIIB-class transcription factor binding
Species: Caenorhabditis elegans
Database: Gene Ontology annotations
Description: Binding to a general RNA polymerase II transcription factor of the TFIIB class, one of the factors involved in formation of the preinitiation complex (PIC) by RNA polymerase II.
Identifier: GO:0001093
Parent terms: is a RNA polymerase II general transcription initiation factor binding
Aspect: molecular function
Evidence codes: IPI physical interaction

Genes annotated directly (1):
- tbp-1 (TATA-box-binding protein): enables, IPI with UniProtKB:P29052 (has input ttb-1) PMID:8415761; IPI with UniProtKB:Q00403 (has input ttb-1) PMID:8415761
